Regulator (lncRNA or gene): LncRNA-TWIST1
Species: Homo sapiens
Database: LncTarD

Negatively regulated targets (1):
- TWIST1 (twist family bHLH transcription factor 1): Periodontitis, cell differentiation(+); PMID 31341908
